# transcription factor TFTC complex

Organism: Homo sapiens
Source: Harmonizome dataset GO Cellular Component Annotations 2023
Set type: cellular component
Association: gene-cellular component associations from curated gene annotations
Measurement: association by literature curation

A protein complex that does not contain either a TATA-binding protein (TBP) or a TBP-like factor, but is composed of several TAFIIs and other proteins, including a histone acetyltransferase. This complex is able to nucleate transcription initiation by RNA polymerase II, can mediate transcriptional activation, and has histone acetyltransferase activity. (Gene Ontology, GO_0033276)

Genes (18):
- TADA3 (transcriptional adaptor 3)
- ATXN7 (ataxin 7)
- SUPT3H (SPT3 homolog, SAGA and STAGA complex component)
- TAF12 (TATA-box binding protein associated factor 12)
- TAF5L (TATA-box binding protein associated factor 5 like)
- TAF9B (TATA-box binding protein associated factor 9b)
- ENY2 (ENY2 transcription and export complex 2 subunit)
- KAT2A (lysine acetyltransferase 2A)
- TAF6 (TATA-box binding protein associated factor 6)
- TAF4 (TATA-box binding protein associated factor 4)
- TAF7 (TATA-box binding protein associated factor 7)
- TAF5 (TATA-box binding protein associated factor 5)
- USP22 (ubiquitin specific peptidase 22)
- TRRAP (transformation/transcription domain associated protein)
- TAF2 (TATA-box binding protein associated factor 2)
- ATXN7L3 (ataxin 7 like 3)
- TAF10 (TATA-box binding protein associated factor 10)
- TAF9 (TATA-box binding protein associated factor 9)

Link: http://amigo.geneontology.org/amigo/term/GO:0033276
